GO term: negative regulation of TOR signaling
Species: Saccharomyces cerevisiae S288C
Database: Gene Ontology annotations
Description: Any process that stops, prevents, or reduces the frequency, rate or extent of TOR signaling.
Identifier: GO:0032007
Synonyms: down regulation of TOR signaling pathway; down-regulation of TOR signaling pathway; downregulation of TOR signaling pathway; negative regulation of target of rapamycin signaling pathway; negative regulation of target of rapamycin signalling pathway; negative regulation of TOR signaling pathway
Parent terms: is a regulation of TOR signaling; is a negative regulation of intracellular signal transduction
Regulates: negatively regulates TOR signaling
Child terms with annotated genes: negative regulation of TORC1 signaling (10)
Aspect: biological process
Evidence codes: IEA electronic annotation; IGI genetic interaction; IMP mutant phenotype

Genes annotated directly (2):
- IML1 (GTPase-activating protein IML1): involved in, IGI with NPR2 PMID:23716719; IGI with NPR3 PMID:23716719; IMP PMID:23974112
- NPR3 (Npr3p): involved in, IEA

Further genes annotated to more specific terms (8):
- HSF1 (stress-responsive transcription factor HSF1)
- AIT1 (Ait1p)
- PSR2 (putative phosphatase)
- PSR1 (phosphatase)
- TIP41 (Tip41p)
- NPR2 (nitrogen permease regulating protein NPR2)
- WHI2 (Whi2p)
- PBP1 (Pbp1p)
